Organism: Homo sapiens
Source: Comparative Toxicogenomics Database

Marker or mechanism genes (6):
- IL1R1 (interleukin 1 receptor type 1): PMID 22533443
- FGFR2 (fibroblast growth factor receptor 2): PMID 22533443
- IL1B (interleukin 1 beta): PMID 22533443
- IL6 (interleukin 6): PMID 22533443
- IL1A (interleukin 1 alpha): PMID 22533443
- ALOX12 (arachidonate 12-lipoxygenase, 12S type): PMID 22533443

Disease: Burns, Chemical
Identifier: MESH:D002057
